Organism: Homo sapiens
Source: ChEA3 tissue library, other lower GI
Content: genes co-expressed with the factor in samples of this tissue

Co-expressed genes (300):
YIPF4, ZNF383, TSPAN10, PNPT1, TRIM72, WHAMM, CACNG8, ZNF791, ZNF713, SLC35E3, SYAP1, ANKRD12, MCF2L2, TMEM192, SH2D3A, CD200, CACNA1A, ZNF844, HSPA4L, ZBTB8B, FAM221A, SGO2, RSPH3, GPAA1P2, ATP1A4,
ZNF26, EXPH5, ZNF556, USP8, PRRG3, DUSP28, ZNF321P, LRTOMT, IFT54, C15orf40, STPG1, CHAF1B, CICP27, C3orf62, AC073065.3, POLN, UPF2, GABPB2, GBP1P1, TSLIG3C, ZNF506, SCAND2P, TMEM156, ZNF793, MGC2752,
LRRC69, FEM1A, RASEF, CHST12, RP11-10O17.1, ORC6, PPP1R13L, SAG, PHACTR4, EFCAB11, ANKRD36B, AC004019.10, SNX22, LRRC57, SPN, PGBD4, SVIP, RP11-1223D19.1, ZNF302, P2RX5-TAX1BP3, ZMYND8, RP11-1348G14.1, HINFP, RASGRP3, RP11-2I17.1,
SSTR2, SLPI, GDPGP1, GUSBP3, LARP1B, ZNF396, CTRC, CTC-479C5.12, IRGQ, DUSP23, ANKRD18A, PLA2G2C, HEBP2, ZNF774, SHOX, SVOP, PLAAT3, METTL21A, PCDHB1, NBPF9, MOBP, C2CD4B, NOM1, SH2D4A, ZNF8,
C17orf75, KCNJ14, USHBP1, CABP4, ZNF567, ZBTB25, ZDHHC24, MTDH, CMTM7, RAD9A, SMARCC1, SGK3, MPHOSPH8, ANKLE2, POLR2J3, DNAJC7, MAGIX, NCALD, RFC1, TMEM266, AC110926.4, AACS, GOSR1, TSPAN1, PLPP2,
GIGYF2, SLC35E1, ANKRD20A1, VASH2, FAM133B, ETFBKMT, KCNJ15, TANGO2, C5AR2, HRK, NANOG, F2RL3, DYNC1I2, ARHGAP8, GCNA, GATD1, C6orf163, SLC26A8, FBXL20, ZNF554, FAM227A, CNR2, ABHD11, DNAAF1, NEK5,
CTB-134H23.3, AP1M1, LRRFIP1, TRIM73, DDX46, TAF1D, NUBPL, KCNJ5, SPRYD4, CLIP1, TBX6, RP11-124D2.7, CMB9-22P13.1, CA5A, MARVELD2, MAP7, ICA1, RBM22P2, KRT7, MPV17L, PEX26, ZNF7, NIBAN3, ADGRF1, MTO1,
SLAMF6, ORMDL2, PROSER2, MRPS17P1, RPS6KA5, EIF5B, TERB1, ZNF234, CARD14, TARM1, FTLP6, ZBTB8A, CYP1A2, SRGAP1, CTD-2521M24.4, TMEM134, TNFRSF9, RP11-111M22.2, GEMIN6, RHEX, SELENOS, E2F3P2, RSKR, BACE2, SPINK9,
MT-ND3, ARHGEF35, MTRNR2L4, TMEM213, ANKRD55, DFFA, KLB, MEMO1, RP11-566K19.12, LIN52, NPFFR1, FOXP1, IRX3, LA16C-431H6.6, WNT7B, VPS53, MANSC1, RSBN1L, CCL16, STAG3L2, CFAP251, CCDC122, KLK11, GFOD2, GTF2IRD2,
CIBAR1P2, BCL7A, CEACAM22P, SCRG1, CFAP97D1, AHI1, LIMS3, ZCCHC2, PRRG4, TNFSF10, AC010150.1, HOXB7, DHTKD1, RSRC2, SYNE4, MRNIP, CCDC38, GPAA1P1, C4BPA, APOL1, MORN3, SLC24A4, AC025335.1, ERC2, C19orf33,
AL928654.7, LRRC36, RP11-252A24.2, RPP14, AC019109.1, DOCK8-AS1, POU5F1B, ATCAY, SLTM, AP4S1, FAM177A1, RP11-680E19.1, AICDA, RP11-531F16.3, ZNF70, TAOK3, GPR82, LRRD1, YTHDC1, RNPC3, KIR3DX1, SDCCAG8, SMIM22, LRCH3, DEFB1,
GARRE1, TRAPPC2, BTBD7P1, ZNF283, HCAR1, PRXL2C, TMEM161B, CFAP221, EXOSC6, CATIP, PALM3, ZNF665, LIMS4, TRMT10B, ZNF688, LTBR, ATP5ME, CHST6, PTGES3L, TLCD2, CFHR1, ICOSLG, DDX51, HOXB4, RPL17P22

Transcription factor: ZNF101 (zinc finger protein 101)
